Gene-disease associations from all sources, text mining included, DisGeNET
Organism: Homo sapiens

EPILEPSY, FAMILIAL ADULT MYOCLONIC, 1: SAMD12, ADRA2B, CTNND2, CNTN2
EPILEPSY, FAMILIAL ADULT MYOCLONIC, 3: MARCHF6
EPILEPSY, FAMILIAL ADULT MYOCLONIC, 5: CNTN2
EPILEPSY, FAMILIAL FOCAL, WITH VARIABLE FOCI 1: DEPDC5
EPILEPSY, FAMILIAL FOCAL, WITH VARIABLE FOCI 2: NPRL2, NPR2, SPAG8
EPILEPSY, FAMILIAL FOCAL, WITH VARIABLE FOCI 3: NPRL3
EPILEPSY, FAMILIAL FOCAL, WITH VARIABLE FOCI 4: SCN3A
EPILEPSY, FAMILIAL TEMPORAL LOBE, 5: CPA6
EPILEPSY, FAMILIAL TEMPORAL LOBE, 7: RELN
EPILEPSY, FAMILIAL TEMPORAL LOBE, 8: GAL
EPILEPSY, FEMALE-RESTRICTED, WITH MENTAL RETARDATION (disorder): PCDH19, TSPAN6
EPILEPSY, FOCAL, WITH SPEECH DISORDER AND WITH OR WITHOUT MENTAL RETARDATION: GRIN2A, ITSN2
EPILEPSY, HEARING LOSS, AND MENTAL RETARDATION SYNDROME: SPATA5
EPILEPSY, HOT WATER, 1: SLC1A1
EPILEPSY, IDIOPATHIC GENERALIZED, SUSCEPTIBILITY TO, 10: GABRD
EPILEPSY, IDIOPATHIC GENERALIZED, SUSCEPTIBILITY TO, 11: CLCN2
EPILEPSY, IDIOPATHIC GENERALIZED, SUSCEPTIBILITY TO, 12: SLC2A1
EPILEPSY, IDIOPATHIC GENERALIZED, SUSCEPTIBILITY TO, 13: GABRA1, CACNB4
EPILEPSY, IDIOPATHIC GENERALIZED, SUSCEPTIBILITY TO, 14: SLC12A5
EPILEPSY, IDIOPATHIC GENERALIZED, SUSCEPTIBILITY TO, 6: CACNA1H
EPILEPSY, IDIOPATHIC GENERALIZED, SUSCEPTIBILITY TO, 7: CHRNA7
EPILEPSY, IDIOPATHIC GENERALIZED, SUSCEPTIBILITY TO, 8: CASR
EPILEPSY, IDIOPATHIC GENERALIZED, SUSCEPTIBILITY TO, 9: CACNB4
EPILEPSY, JUVENILE ABSENCE, SUSCEPTIBILITY TO, 1: EFHC1
EPILEPSY, JUVENILE MYOCLONIC, SUSCEPTIBILITY TO, 10: CILK1
EPILEPSY, JUVENILE MYOCLONIC, SUSCEPTIBILITY TO, 6: CACNB4
EPILEPSY, MITOCHONDRIAL: TRNF
EPILEPSY, MYOCLONIC, BENIGN ADULT FAMILIAL, TYPE 2: ADRA2B, STARD7, FCMTE2
EPILEPSY, NOCTURNAL FRONTAL LOBE, 5: KCNT1, SPAG1
EPILEPSY, PROGRESSIVE MYOCLONIC 2B: NHLRC1, EPM2A
EPILEPSY, PROGRESSIVE MYOCLONIC 3: KCTD7
EPILEPSY, PROGRESSIVE MYOCLONIC 7: KCNC1
EPILEPSY, PROGRESSIVE MYOCLONIC, 10: PRDM8
EPILEPSY, PROGRESSIVE MYOCLONIC, 3, WITH INTRACELLULAR INCLUSIONS: KCTD7
EPILEPSY, PROGRESSIVE MYOCLONIC, 6: GOSR2
EPILEPSY, PROGRESSIVE MYOCLONIC, 8: CERS1, GDF1
EPILEPSY, PROGRESSIVE MYOCLONIC, 9: LMNB2
EPILEPTIC ENCEPHALOPATHY, CHILDHOOD-ONSET: CHD2, FMR1, KCNQ2
EPILEPTIC ENCEPHALOPATHY, EARLY INFANTILE, 11: SCN2A
EPILEPTIC ENCEPHALOPATHY, EARLY INFANTILE, 12: PLCB1, PNKP
